GO term: mediator complex binding
Species: Sus scrofa
Database: Gene Ontology annotations
Description: Binding to a mediator complex. The mediator complex is a protein complex that interacts with the carboxy-terminal domain of the largest subunit of RNA polymerase II and plays an active role in transducing the signal from a transcription factor to the transcriptional machinery. The Saccharomyces complex contains several identifiable subcomplexes: a head domain comprising Srb2, -4, and -5, Med6, -8, and -11, and Rox3 proteins; a middle domain comprising Med1, -4, and -7, Nut1 and -2, Cse2, Rgr1, Soh1, and Srb7 proteins; a tail consisting of Gal11p, Med2p, Pgd1p, and Sin4p; and a regulatory subcomplex comprising Ssn2, -3, and -8, and Srb8 proteins. Metazoan mediator complexes have similar modular structures and include homologs of yeast Srb and Med proteins.
Identifier: GO:0036033
Parent terms: is a protein-containing complex binding
Aspect: molecular function
Evidence codes: IEA electronic annotation

Genes annotated directly: enables, IEA (5):
- CFP (complement factor properdin)
- GLI3 (GLI family zinc finger 3)
- NIPBL (NIPBL cohesin loading factor)
- SMC1A (structural maintenance of chromosomes 1A)
- SMC3 (structural maintenance of chromosomes 3)
